Organism: Homo sapiens
Source: miEAA, miRPathDB GO Biological process mature

microRNAs (2):
hsa-miR-4791 hsa-miR-3201

microRNA set: regulation of potassium ion transmembrane transporter activity
